clathrin adaptor complex
Xenopus laevis, Gene Ontology annotations

A membrane coat adaptor complex that links clathrin to a membrane.

Identifier: GO:0030131
Parent terms: is a AP-type membrane coat adaptor complex; part of clathrin coat
Child terms with annotated genes: AP-1 adaptor complex (9); AP-2 adaptor complex (3)
Aspect: cellular component
Evidence codes: IEA electronic annotation

Genes annotated directly: part of, IEA (14):
ap1m1.S, ap4m1.S, ap2a2.L, ap1b1.L, ap4b1.L, ap3m2.S, ap2b1.S, ap2b1.L, ap2m1.L, ap3m2.L, ap2a1.L, ap1m2.L, ap1m2.S, ap1b1.S

Further genes annotated to more specific terms (10):
- ap1s2.L (adaptor related protein complex 1 subunit sigma 2 L homeolog)
- ap1g2.S (adaptor related protein complex 1 subunit gamma 2 S homeolog)
- ap1s3.S (adaptor related protein complex 1 subunit sigma 3 S homeolog)
- ap1s2.S (adaptor related protein complex 1 subunit sigma 2 S homeolog)
- ap1s1.L (adaptor related protein complex 1 subunit sigma 1 L homeolog)
- ap1s1.S (adaptor related protein complex 1 subunit sigma 1 S homeolog)
- ap2s1.L (adaptor related protein complex 2 subunit sigma 1 L homeolog)
- ap1s3.L (adaptor related protein complex 1 subunit sigma 3 L homeolog)
- ap1g2.L (adaptor related protein complex 1 subunit gamma 2 L homeolog)
- ap1g1.L (adaptor related protein complex 1 subunit gamma 1 L homeolog)
